PMC4797178-12885 2016 2274 MOESM4 ESM.xlsx-up Down discordant-Unnamed 2
Homo sapiens, Enrichr library Rummagene signatures

Study: PMC4797178
Set type: gene sets mined from supplementary tables of open-access papers
Resource: https://rummagene.com/

Labelled up (66):
DRC8 CAST MON2 HNRNPD ICMT LGALS8 ATXN3 AGO1 ST6GAL1 TTLL7 SRR IFNAR2 ATXN1 HNRNPC ZNF148 RAB21 YIF1B HNRNPCL1 ERLIN2 FAM162A DYNC2LI1 STX4 SPTBN1 NFYB TRIP11
PURB MTCL2 AP1S2 CSNK1G3 ZNF706 FBXL17 HNRNPLL TPM3 QKI SCAMP2 ESYT2 SLAIN2 LRPAP1 CEP70 GOSR2 FN1 XBP1 RNF207 RPF1 RBM33 RAB18 STRA6 ATRNL1 ECPAS LNPEP
TANK PATJ PCM1 FBXO44 CUL5 HNRNPCL2 CARS2 HNRNPCL4 ALG13 SEC22C TCP11L1 PHF20L1 ERO1A PPIL6 B4GALT1 GFPT1
